TFAP2D (transcription factor AP-2 delta)
Homo sapiens, ChEA3 tissue library, retina

Content: genes co-expressed with the factor in samples of this tissue

Co-expressed genes (299):
EBF3 P2RX3 POU6F2 CHRNB3 STMN2 NKAIN1 NSG1 LRRC55 GAP43 ISL1 IRX2 TUBA1A RFPL4B FGFBP3 C14orf132 NHLH2 CNR1 XPR1 EBF1 FSTL4 KLHL1 FAM131B FNDC5 SCUBE3 KLF7
MLLT11 ELAVL2 DPYSL5 HMGCR POU2F2 SLIT1 HMGCS1 POU4F3 FAR2 ELAVL4 OLFM1 AGPAT4 REEP1 SLC18A2 HS3ST5 S1PR3 TAC1 CRMP1 FERD3L CRABP1 NAGK TMEM169 SMIM18 GNG2 ELAVL3
CACNG4 CTC-278L1.1 CNIH2 LRFN5 INA CALM2 RIMS3 PRPH KIF5C RP11-182J1.14 ZFTA ISLR2 SYT7 SNCA TMEM178A MACROH2A2 CPNE9 PGM2L1 SHISA6 DCX SIT1 CD200 CTD-2335O3.2 DPYSL3 STX7
FXYD6 POU4F2 ATOH7 GAB2 NOVA2 EOMES MSANTD3-TMEFF1 CCNA1 STMN1 SEZ6L POU4F1 ADAM11 CD24 VANGL2 DACH2 CBLN2 ATAT1 SEPTIN3 CUX2 HCN3 TUBB2B TOX MARCKSL1 ACAT2 TMSB15A
BHMT MSTN WASF1 FOXN4 TMEM121B RNF10P1 BCL7A CCL1 JAKMIP2 PSD2 RTN1 NCAN PAX6 TUBB HEY1 RIT2 INSRR FNBP1L STMN4 BARHL2 FYN RP11-385J1.3 BRINP2 GLI1 PTF1A
TENM3 TLE4 CHD4 MTCYBP21 PRRT2 GPR161 RNF175 FKBP1B MTNR1A DTX4 MTND6P21 TRIM45 KIAA0408 CNTN2 ATL1 RUSC1 ONECUT2 FXYD7 MAPK10 LPAR2 GREB1 PTPRO ZHX2 DNMT3B SPSB4
MEX3A SHISA7 RBPMS2 MAPT ALPK3 LGR5 ZCCHC12 EPHB1 SBK1 SIX3 ADD2 GRIA2 RP11-474C8.5 TMEM132D DRP2 PLEKHG1 MAGED4 SLC6A2 PTCH1 PKIA PBX2 NASP LRRN3 GAL3ST4 KLHL14
DYNC1I2 MAGED4B NHLH1 NUDT11 ZC2HC1A KCTD16 TP53I11 SESTD1 PLEKHA6 TSTD2 PRSS46P ADCYAP1 SAA3P CCDC184 GPR173 SDK1 VASH2 IPMKP1 ACTL6B NXF4 WDR48 RP11-483E23.3 TMSB15B SLIT2 GTF2IP4
EFNA3 SQLE MSH5-SAPCD1 PPP1R14C CDH20 MAPK8 DLX1 ARHGAP21 GABBR1 SEMA6A TENM4 GDAP1L1 SLC4A8 TDRD10 RP13-685P2.8 RBPMS FRRS1L FGF9 MAP6 CTNND2 TRIM24 RP11-248C1.3 HNRNPA1 CXCR4 EPHA5
HCRT HMGN2P15 KIDINS220 CCDC112 COL9A1 ZDHHC11 NDUFA5P8 MAGEE2 NDST4 ERV3-1 RP11-96L14.8 RNF144A HMGB3 ZNF618 CEP41 RP3-403A15.5 ZSCAN9 RP11-166N6.3 SCHIP1 RALGDS TEKT1 KCNQ2 DNAI1 ZSWIM5 DCLK1
SOX3 TSPYL4 TMEM35A RP11-12L8.2 CCER2 COCH RASSF10 SLC7A3 RBM4B NALF2 NDST3 UBTD2 SVBP RP11-166N6.1 RBFOX2 H2BW2 GRM3 CELF5 TMTC2 TEKT2 RP11-57G22.1 ZBTB39 NMNAT2 RAB2B ST8SIA2
ATXN7L2 NWD2 PLCH1 RP11-599J14.2 INPP5F ZNF804A ZNF697 ZNF711 TMEFF1 HNRNPA1L2 MLN RP11-359E7.3 RP11-551L14.8 MEAF6 NAALAD2 ADGRL2 GALNT8 RP11-79D8.2 ZNF521 CEP15 SMAD9 ENKUR SCN3A SOX11
